Set: IFN-gamma/TNF-alpha Mediated Cell Proliferation in Psoriasis
Species: Homo sapiens
Database: Enrichr library Elsevier Pathway Collection
Set type: genes taking part in a curated pathway
Resource: http://www.transgene.ru/disease-pathways/

Genes (21):
AKT1, BAD, BCL2, BIRC5, CFLAR, IFNG, IFNGR1, IFNGR2, IRF1, JAK1, JAK2, KLF4, NFKBIA, PDPK1, RASA1, SOCS1, SOCS3, STAT1, STAT3, TNF, TNFRSF1A
